Organism: Homo sapiens
Source: Harmonizome dataset Sanger Dependency Map Cancer Cell Line Proteomics
Set type: cell line
Association: gene-cell line associations by differential expression of genes across cell lines
Measurement: protein expression by mass spectrometry

Higher abundance (98):
- RBM34 (RNA binding motif protein 34)
- TPM1 (tropomyosin 1)
- API5 (apoptosis inhibitor 5)
- KHDRBS1 (KH RNA binding domain containing, signal transduction associated 1)
- RPS15A (ribosomal protein S15a)
- TMEM41B (transmembrane protein 41B)
- FBXL18 (F-box and leucine rich repeat protein 18)
- NEDE (nephropathy, progressive, with deafness)
- NVL (nuclear VCP like)
- CELF1 (CUGBP Elav-like family member 1)
- COL18A1 (collagen type XVIII alpha 1 chain)
- POGZ (pogo transposable element derived with ZNF domain)
- PRPF19 (pre-mRNA processing factor 19)
- ARID3B (AT-rich interaction domain 3B)
- MLF2 (myeloid leukemia factor 2)
- ILF3 (interleukin enhancer binding factor 3)
- DDX17 (DEAD-box helicase 17)
- TIA1 (TIA1 cytotoxic granule associated RNA binding protein)
- LIN28A (lin-28 RNA binding posttranscriptional regulator A)
- PWP1 (PWP1 homolog, endonuclein)
- NME4 (NME/NM23 nucleoside diphosphate kinase 4)
- BCAT1 (branched chain amino acid transaminase 1)
- POLR2L (RNA polymerase II, I and III subunit L)
- ZC3H11A (zinc finger CCCH-type containing 11A)
- DDX47 (DEAD-box helicase 47)
- SMARCC1 (SWI/SNF related BAF chromatin remodeling complex subunit C1)
- NIP7 (nucleolar pre-rRNA processing protein NIP7)
- KPNA6 (karyopherin subunit alpha 6)
- RRP1B (ribosomal RNA processing 1B)
- SPTBN2 (spectrin beta, non-erythrocytic 2)
- MEAF6 (MYST/Esa1 associated factor 6)
- CHAF1B (chromatin assembly factor 1 subunit B)
- ZMYM3 (zinc finger MYM-type containing 3)
- SRSF5 (serine and arginine rich splicing factor 5)
- NONO (non-POU domain containing octamer binding)
- SNRNP200 (small nuclear ribonucleoprotein U5 subunit 200)
- DHX9 (DExH-box helicase 9)
- HNRNPH1 (heterogeneous nuclear ribonucleoprotein H1)
- SURF6 (surfeit 6)
- RPS10 (ribosomal protein S10)
- GRAMD1C (GRAM domain containing 1C)
- ELAVL1 (ELAV like RNA binding protein 1)
- SF3B6 (splicing factor 3b subunit 6)
- SFPQ (splicing factor proline and glutamine rich)
- NRAS (NRAS proto-oncogene, GTPase)
- APOE (apolipoprotein E)
- RCL1 (RNA terminal phosphate cyclase like 1)
- STRBP (spermatid perinuclear RNA binding protein)
- DHX15 (DEAH-box helicase 15)
- SMU1 (SMU1 DNA replication regulator and spliceosomal factor)
- PPP1CC (protein phosphatase 1 catalytic subunit gamma)
- STRAP (serine/threonine kinase receptor associated protein)
- GTF3C1 (general transcription factor IIIC subunit 1)
- HOXB1 (homeobox B1)
- IGF2BP1 (insulin like growth factor 2 mRNA binding protein 1)
- SPIN1 (spindlin 1)
- NOP2 (NOP2 nucleolar protein)
- RCN2 (reticulocalbin 2)
- TICRR (TOPBP1 interacting checkpoint and replication regulator)
- GNL3 (G protein nucleolar 3)
- PLK1 (polo like kinase 1)
- SALL4 (spalt like transcription factor 4)
- CDCA8 (cell division cycle associated 8)
- PTBP1 (polypyrimidine tract binding protein 1)
- PTBP2 (polypyrimidine tract binding protein 2)
- U2SURP (U2 snRNP associated SURP domain containing)
- CMAS (cytidine monophosphate N-acetylneuraminic acid synthetase)
- PODXL (podocalyxin like)
- SRSF7 (serine and arginine rich splicing factor 7)
- RBM4 (RNA binding motif protein 4)
- WDR74 (WD repeat domain 74)
- RPL30 (ribosomal protein L30)
- TFCP2 (transcription factor CP2)
- PRPF40A (pre-mRNA processing factor 40A)
- CPSF7 (cleavage and polyadenylation specific factor 7)
- KNOP1 (lysine rich nucleolar protein 1)
- EMG1 (EMG1 N1-specific pseudouridine methyltransferase)
- GNL2 (G protein nucleolar 2)
- MTA3 (metastasis associated 1 family member 3)
- ZNF48 (zinc finger protein 48)
- SPTA1 (spectrin alpha, erythrocytic 1)
- WBP11 (WW domain binding protein 11)
- RRP15 (ribosomal RNA processing 15 homolog)
- RBM15 (RNA binding motif protein 15)
- SNRNP40 (small nuclear ribonucleoprotein U5 subunit 40)
- ILF2 (interleukin enhancer binding factor 2)
- ZMYND8 (zinc finger MYND-type containing 8)
- HNRNPM (heterogeneous nuclear ribonucleoprotein M)
- RPS16 (ribosomal protein S16)
- GPC4 (glypican 4)
- SMARCD1 (SWI/SNF related BAF chromatin remodeling complex subunit D1)
- CGNL1 (cingulin like 1)
- NDUFAF1 (NADH:ubiquinone oxidoreductase complex assembly factor 1)
- CHERP (calcium homeostasis endoplasmic reticulum protein)
- BCAS2 (BCAS2 pre-mRNA processing factor)
- PPAN (peter pan homolog)
- TRIM71 (tripartite motif containing 71)
- ZNF384 (zinc finger protein 384)

Lower abundance (94):
- MELK (maternal embryonic leucine zipper kinase)
- SYNPO (synaptopodin)
- LDHAL6B (lactate dehydrogenase A like 6B)
- BIN1 (bridging integrator 1)
- DPY19L1 (dpy-19 like C-mannosyltransferase 1)
- IDH3A (isocitrate dehydrogenase (NAD(+)) 3 catalytic subunit alpha)
- LYRM7 (LYR motif containing 7)
- TANC1 (tetratricopeptide repeat, ankyrin repeat and coiled-coil containing 1)
- VAMP5 (vesicle associated membrane protein 5)
- LDHA (lactate dehydrogenase A)
- SIAE (sialic acid acetylesterase)
- COASY (Coenzyme A synthase)
- CHEK2 (checkpoint kinase 2)
- RABEP2 (rabaptin, RAB GTPase binding effector protein 2)
- SDHB (succinate dehydrogenase complex iron sulfur subunit B)
- DHRS3 (dehydrogenase/reductase 3)
- BTN3A3 (butyrophilin subfamily 3 member A3)
- DNAJB12 (DnaJ heat shock protein family (Hsp40) member B12)
- SLC38A10 (solute carrier family 38 member 10)
- NCOA6 (nuclear receptor coactivator 6)
- GTPBP3 (GTP binding protein 3, mitochondrial)
- ZFP91 (ZFP91 zinc finger protein, atypical E3 ubiquitin ligase)
- MCEE (methylmalonyl-CoA epimerase)
- PXMP2 (peroxisomal membrane protein 2)
- IL1RAP (interleukin 1 receptor accessory protein)
- MAFG (MAF bZIP transcription factor G)
- PM20D2 (peptidase M20 domain containing 2)
- CYFIP2 (cytoplasmic FMR1 interacting protein 2)
- IDH3G (isocitrate dehydrogenase (NAD(+)) 3 non-catalytic subunit gamma)
- RELA (RELA proto-oncogene, NF-kB subunit)
- PSME1 (proteasome activator subunit 1)
- GFAP (glial fibrillary acidic protein)
- RBM12B (RNA binding motif protein 12B)
- GBP1 (guanylate binding protein 1)
- HERC1 (HECT and RLD domain containing E3 ubiquitin protein ligase family member 1)
- ORC4 (origin recognition complex subunit 4)
- TRIM25 (tripartite motif containing 25)
- DDR1 (discoidin domain receptor tyrosine kinase 1)
- BKGD (beta-keto-L-gulonate decarboxylase)
- ISCA2 (iron-sulfur cluster assembly 2)
- MCUR1 (mitochondrial calcium uniporter regulator 1)
- PSME2 (proteasome activator subunit 2)
- CMIP (c-Maf inducing protein)
- IFIT5 (interferon induced protein with tetratricopeptide repeats 5)
- ACYP1 (acylphosphatase 1)
- TKFC (triokinase and FMN cyclase)
- ITGA4 (integrin subunit alpha 4)
- NECTIN3 (nectin cell adhesion molecule 3)
- CKMT2 (creatine kinase, mitochondrial 2)
- OVCA2 (OVCA2 serine hydrolase domain containing)
- GPAA1 (glycosylphosphatidylinositol anchor attachment 1)
- GMIP (GEM interacting protein)
- TBC1D20 (TBC1 domain family member 20)
- SOX21 (SRY-box transcription factor 21)
- MAL2 (mal, T cell differentiation protein 2)
- APOM (apolipoprotein M)
- DNASE2 (deoxyribonuclease 2, lysosomal)
- LPGAT1 (lysophosphatidylglycerol acyltransferase 1)
- RABGAP1 (RAB GTPase activating protein 1)
- LOC105378261
- ATOX1 (antioxidant 1 copper chaperone)
- CNTN1 (contactin 1)
- STK10 (serine/threonine kinase 10)
- KGD4 (alpha-ketoglutarate dehydrogenase subunit 4)
- SLC6A3 (solute carrier family 6 member 3)
- BPNT1 (3'(2'), 5'-bisphosphate nucleotidase 1)
- TMEM192 (transmembrane protein 192)
- RTN4RL2 (reticulon 4 receptor like 2)
- SDHA (succinate dehydrogenase complex flavoprotein subunit A)
- HIBCH (3-hydroxyisobutyryl-CoA hydrolase)
- SMTN (smoothelin)
- CBLB (Cbl proto-oncogene B)
- EMC10 (ER membrane protein complex subunit 10)
- GHDC (GH3 domain containing)
- GSKIP (GSK3B interacting protein)
- ZKSCAN1 (zinc finger with KRAB and SCAN domains 1)
- MYH9 (myosin heavy chain 9)
- COG6 (component of oligomeric golgi complex 6)
- ZBTB7A (zinc finger and BTB domain containing 7A)
- CLCN3 (Cl-/H+ antiporter 3)
- RNY3P2 (RNY3 pseudogene 2)
- CFAP45 (cilia and flagella associated protein 45)
- SZRD1 (SUZ RNA binding domain containing 1)
- YTHDC2 (YTH N6-methyladenosine RNA binding protein C2)
- AGTRAP (angiotensin II receptor associated protein)
- LRRC34 (leucine rich repeat containing 34)
- BAD (BCL2 associated agonist of cell death)
- RABIF (RAB interacting factor)
- CCDC33 (coiled-coil domain containing 33)
- CRTC1 (CREB regulated transcription coactivator 1)
- LIN54 (lin-54 DREAM MuvB core complex component)
- SMARCD3 (SWI/SNF related BAF chromatin remodeling complex subunit D3)
- ARPP19 (cAMP regulated phosphoprotein 19)
- PLP2 (proteolipid protein 2)

Gene list: NTERA-2-cl-D1
cell line derived from Other Solid Cancers Metastasis (Cell Model Passports, SIDM01203)
Link: https://cellmodelpassports.sanger.ac.uk/passports/SIDM01203
